GO term: laminin-211 trimer
Species: Canis lupus familiaris
Database: Gene Ontology annotations
Description: A laminin complex composed of alpha2, beta1 and gamma1 polypeptide chains.
Identifier: GO:0005607
Synonyms: laminin-2 complex; laminin-211 complex
Parent terms: is a laminin trimer
Aspect: cellular component
Evidence codes: IEA electronic annotation

Genes annotated directly (3):
- LAMA1 (laminin subunit alpha 1): part of, IEA
- LAMA2 (laminin subunit alpha 2): part of, IEA
- LAMC1 (laminin subunit gamma 1): part of, IEA
